Organism: Canis lupus familiaris
Source: Gene Ontology annotations
Aspect: biological process
Evidence codes: IEA electronic annotation

Genes annotated directly (1):
- TERT (telomerase reverse transcriptase): involved in, IEA

GO term: siRNA transcription
The transcription of a small interfering RNA from an RNA template.
Identifier: GO:0140745
Parent terms: is a RNA-templated transcription
